Organism: Saccharomyces cerevisiae S288C
Source: Saccharomyces Genome Database phenotype annotations

Genes whose perturbation gives this phenotype (6):
- SWE1 (tyrosine protein kinase SWE1): null, classical genetics, small but significant defect in formation of elongated buds that occurs in response to stress, such  PMID:34010635
- BEM3 (GTPase-activating protein BEM3): null, classical genetics, large increase in bud elongation as cells fail to depolarize the acting cytoskeleton during hydroxyu PMID:17130284
- SLA1 (cytoskeletal protein-binding protein SLA1): null, classical genetics, mild defect in formation of elongated buds in response to stress, such as after treatment with a sub PMID:34010635
- ECM25 (Ecm25p): null, classical genetics, null mutant abolishes the formation of elongated buds that occurs in response to stress, such as aft PMID:34010635
- RAD53 (serine/threonine/tyrosine protein kinase RAD53): null, classical genetics, further enhancement of Swe1p- and Ecm25p-dependent bud elongation that occurs in response to stress, PMID:34010635
- SHS1 (septin SHS1): null, classical genetics, further enhancement of Swe1p- and Ecm25p-dependent bud elongation that occurs in response to stress, PMID:34010635

Phenotype: bud morphology: abnormal (hydroxyurea)
Parent terms: is a bud morphology: abnormal
